ceramide binding
Macaca mulatta, Gene Ontology annotations

Binding to a ceramide, a class of lipids composed of sphingosine linked to a fatty acid. Ceramides are a major component of cell membranes.

Identifier: GO:0097001
Parent terms: is a sphingolipid binding
Child terms with annotated genes: ganglioside binding (4); ceramide 1-phosphate binding (5)
Aspect: molecular function
Evidence codes: IBA biological aspect of ancestor; IEA electronic annotation

Genes annotated directly (1):
- CLN8 (CLN8 transmembrane ER and ERGIC protein): enables, IBA; IEA

Genes annotated directly: enables, IEA (6):
CD300LF, CERT1, LAPTM4B, PLEKHA8, PLTP, VDAC2

Further genes annotated to more specific terms (7):
CLIP3, CPTP, EPDR1, GLTP, PLA2G4A, PSAP, RTN4R
